# Human rhinovirus A43 1D

Organism: Homo sapiens
Source: Enrichr library Virus-Host PPI P-HIPSTer 2020
Set type: human proteins that interact, or are predicted to interact, with a virus or viral protein
Resource: http://phipster.org/

Genes (29):
EZR, EP300, CUL1, YWHAH, SRPK2, YWHAG, SUMO2, YWHAB, GRB2, BRCA1, SRC, VCAM1, BAG3, FN1, YWHAZ, YWHAE, CSNK2A1, NPM1, UBC, STAT1, CD8A, PFAS, SFN, ATM, APP,
ICAM1, VARS1, YWHAQ, STAT3
